GOMF_PROTEIN_TYROSINE_PHOSPHATASE_ACTIVITY
Mus musculus, MSigDB 2026.2.Mm, GO molecular function

protein tyrosine phosphatase activity

Exact source: GO:0004725

Members (94):
Dusp21, Ptpru, Ptpn13, Ptpn6, Acp4, Dusp26, Ptpro, Ptpra, Acp3, Ptprt, Ptpn2, Ptprz1, Eya1, Ptpn23, Dusp14, Ptprs, Mtmr3, Dusp11, Dusp18, Mdp1, Eya4, Ptpn12, Dusp7, Ptpmt1, Ptprn2,
Dusp9, Dusp13a, Dusp15, Acp1, Cdc14b, Tns2, Tpte, Ptprm, Dusp2, Dusp13b, Dusp1, Ptpdc1, Ptp4a3, Pald1, Eya3, Cdc14a, Ssh1, Dusp3, Ptprk, Ptpn21, Cdc25b, Ptk2, Ubash3b, Timm50, Ptp4a2,
Dusp12, Ptpn3, Ptprh, Ppp2ca, Dusp6, Ptpn14, Dusp10, Dusp16, Dusp5, Ptprb, Ssh3, Dusp4, Dusp23, Ptpn22, Dusp19, Ptpn4, Pten, Ptpn5, Ptprd, Eya2, Ptpn7, Ptprg, Pgp, Ptprq, Dusp29,
Ptpre, Dusp22, Cdkn3, Ptpn11, Ptprj, Ssh2, Epm2a, Ptprr, Cdc25a, Ssu72, Ptpn9, Ptpn1, Cdc25c, Dusp28, Ptpn18, Ptprf, Ptp4a1, Ptprc, Dusp8
